Organism: Mus musculus
Source: miEAA, GO Annotations indirect mature

microRNAs (2):
- mmu-miR-758-3p
- mmu-miR-181a-5p

microRNA set: snRNA transcription (GO:0009301)
